Organism: Homo sapiens
Source: Harmonizome dataset GO Biological Process Annotations 2015
Set type: biological process

Genes (16):
MTG1 PHOX2B PBX3 GLRA1 MECP2 ATP1A2 ADORA1 GSX2 TSHZ3 NLGN3 FTO MTG2 NLGN2 NLGN1 GLS TLX3

Set: regulation of respiratory system process
Any process that modulates the frequency, rate or extent of a respiratory system process, an organ system process carried out by any of the organs or tissues of the respiratory system. (Gene Ontology, GO_0044065)
Link: http://amigo.geneontology.org/amigo/term/GO:0044065
